Disease: RAC2-related combined immunodeficiency-bronchiectasis-cancer-predisposing syndrome
Species: Homo sapiens
Database: Orphanet rare diseases and associated genes
Identifier: ORPHA:692812
Parent terms: is a Inherited cancer-predisposing syndrome; is a Rare genetic respiratory disease; is a Combined immunodeficiency with low immunoglobulins and normal B cells; is a Rare pulmonary disease; is a Rare disorder potentially indicated for lung transplant

Associated genes (1):
- RAC2 (Rac family small GTPase 2): disease-causing germline mutation(s), PMID:38410820
